microRNA set: positive regulation of Schwann cell differentiation (GO:0014040)
Species: Mus musculus
Database: miEAA, GO Annotations indirect mature

microRNAs (20):
mmu-miR-455-3p mmu-miR-344f-5p mmu-miR-136-5p mmu-miR-291b-3p mmu-miR-3971 mmu-miR-124-3p mmu-miR-124-5p mmu-miR-709 mmu-miR-9-5p mmu-miR-324-3p mmu-miR-224-5p mmu-miR-150-5p mmu-miR-138-5p mmu-miR-181a-5p mmu-miR-5126 mmu-miR-504-5p mmu-miR-125b-2-3p mmu-miR-106b-5p mmu-miR-466q mmu-miR-541-5p
